epilepsy
Mus musculus, Alliance of Genome Resources disease annotations

A brain disease that is characterized by the occurrance of at least two unprovoked seizures resulting from a persistent epileptogenic abnormality of the brain that is able to spontaneously generate paroxysmal activity and typically manifested by sudden brief episodes of altered or diminished consciousness, involuntary movements, or convulsions.

Identifier: DOID:1826
Synonyms: aura; auras; awakening epilepsy; convulsions; cryptogenic epilepsies; cryptogenic epilepsy
Parent terms: is a brain disease
Child terms with annotated genes: Borjeson-Forssman-Lehmann syndrome (1); electroclinical syndrome (224); Baraitser-Winter syndrome (7); salt and pepper syndrome (1); Pitt-Hopkins syndrome (5); MEHMO syndrome (2); syndromic X-linked intellectual disability Hedera type (2); Christianson syndrome (1); autosomal dominant intellectual developmental disorder 60 with seizures (1); neurodevelopmental disorder with hypotonia, stereotypic hand movements, and impaired language (1); stress-induced childhood-onset neurodegeneration with variable ataxia and seizures (2); neurodevelopmental disorder with language delay and seizures (2); polyhydramnios, megalencephaly, and symptomatic epilepsy (1); neurodevelopmental disorder with hypotonia and speech delay (1); neurodevelopmental disorder with hypotonia, language delay, and skeletal defects with or without seizures (1); Halperin-Birk syndrome (2); neurodevelopmental disorder with seizures and gingival overgrowth (1); neurodevelopmental disorder with seizures, hypotonia, and variable spasticity (1); cerebellar atrophy, developmental delay, and seizures (1); cerebellar atrophy with seizures and variable developmental delay (1); neurodevelopmental disorder with ataxia and brain abnormalities (1); neurodevelopmental disorder with seizures, spastic tetraparesis, and vision impairment (1); microcephaly, epilepsy, and diabetes syndrome (2); autosomal recessive spinocerebellar ataxia 12 (1); developmental delay and seizures with or without movement abnormalities (1); microcephaly, growth deficiency, seizures, and brain malformations (1); complex cortical dysplasia with other brain malformations 15 (1); neurodevelopmental disorder with regression, abnormal movements, loss of speech, and seizures (3); intellectual developmental disorder with autistic features and language delay, with or without seizures (2); branched-chain keto acid dehydrogenase kinase deficiency (1); pyridoxamine 5'-phosphate oxidase deficiency (1); Kohlschutter-Tonz syndrome (18); KINSSHIP syndrome (1); visual epilepsy (45); status epilepticus (120); generalized epilepsy (54); focal epilepsy (76); Drug Resistant Epilepsy (2); Myoclonic Epilepsies (94); Glycosylphosphatidylinositol Deficiency (10); Febrile Seizures (19); early-onset epilepsy (4); Epilepsy, X-linked, with or without impaired intellectual development and dysmorphic features (1)
Further genes annotated only to more specific terms: 404
Evidence codes: IEA electronic annotation; TAS traceable author statement

Associated genes (389):
- Tsc1: implicated via orthology, IEA based on TSC1 (Hsa)
- Nde1: implicated via orthology, IEA based on nud-2 (Cel)
- Atp6v1b1 (ATPase, H+ transporting, lysosomal V1 subunit B1): implicated via orthology, IEA based on Vha55 (Dme)
- Map3k5: marker via orthology, IEA based on Map3k5 (Rno)
- Apaf1: implicated via orthology, IEA based on Apaf1 (Rno)
- Rela: marker via orthology, IEA based on Rela (Rno)
- Gabrr3: implicated via orthology, IEA based on unc-49 (Cel)
- Rgs8: marker via orthology, IEA based on Rgs8 (Rno)
- Scn10a: implicated via orthology, IEA based on para (Dme)
- Ptpn23: implicated via orthology, IEA based on PTPN23 (Hsa)
- Pigm: implicated via orthology, IEA based on PIGM (Hsa)
- Exoc8: implicated via orthology, IEA based on EXOC8 (Hsa)
- Gabbr1: implicated via orthology, IEA based on Gabbr1 (Rno)
- Npy: marker via orthology, IEA based on Npy (Rno)
- Slc1a5: implicated via orthology, IEA based on Eaat1 (Dme)
- Gstp1: marker via orthology, IEA based on Gstp1 (Rno)
- Kcnh2: implicated via orthology, IEA based on sei (Dme)
- Rrm1: marker via orthology, IEA based on Rrm1 (Rno)
- Vip: marker via orthology, IEA based on Vip (Rno)
- Ndel1: implicated via orthology, IEA based on nud-2 (Cel)
- Kcna2: implicated via orthology, IEA based on Sh (Dme)
- Grin2a (glutamate receptor, ionotropic, NMDA2A (epsilon 1)): implicated via orthology, IEA based on Nmdar2 (Dme)
- Th: marker via orthology, IEA based on Th (Rno)
- Ripk1: implicated via orthology, IEA based on Ripk1 (Rno)
- Hspa5: marker via orthology, IEA based on Hspa5 (Rno)
- Il6st: marker via orthology, IEA based on Il6st (Rno)
- Nr4a2: marker via orthology, IEA based on Nr4a2 (Rno)
- Ccnd1 (cyclin D1): marker via orthology, IEA based on Ccnd1 (Rno)
- Cdyl (chromodomain protein, Y chromosome-like): implicated, TAS (Cdyl<tm1.1Yuw>) PMID:28076783
- Otud7a: implicated via orthology, IEA based on OTUD7A (Hsa)
- Grin2b (glutamate receptor, ionotropic, NMDA2B (epsilon 2)): marker via orthology, IEA based on Grin2b (Rno) | implicated via orthology, IEA based on Nmdar2 (Dme)
- Rtn4: marker via orthology, IEA based on Rtn4 (Rno)
- Gad1: implicated via orthology, IEA based on gad1b (Dre), unc-25 (Cel) | marker via orthology, IEA based on Gad1 (Rno)
- Slc12a4: implicated via orthology, IEA based on kcc (Dme)
- Prkg1: implicated via orthology, IEA based on for (Dme)
- C1qa: implicated, TAS (C1qa<tm1Mjw>) PMID:20375278
- Rgs7: marker via orthology, IEA based on Rgs7 (Rno)
- Slc1a7: implicated via orthology, IEA based on Eaat1 (Dme)
- Atp1a4: implicated via orthology, IEA based on Atpα (Dme)
- Cdk5: implicated via orthology, IEA based on cdk-5 (Cel)
- Abcc2: implicated via orthology, IEA based on Abcc2 (Rno)
- Rab3b: implicated via orthology, IEA based on rab-3 (Cel)
- Gabrb2: implicated via orthology, IEA based on unc-49 (Cel)
- Marcksl1: marker via orthology, IEA based on Marcksl1 (Rno)
- Unc13b: implicated via orthology, IEA based on unc-13 (Dme)
- Scn7a: implicated via orthology, IEA based on para (Dme), scn1lab (Dre)
- Atp6v0a1: implicated via orthology, IEA based on ATP6V0A1 (Hsa)
- Slc38a3: marker via orthology, IEA based on Slc38a3 (Rno)
- Rhog (ras homolog family member G): implicated via orthology, IEA based on mig-2 (Cel)
- Npy5r: implicated via orthology, IEA based on NPY5R (Hsa), Npy5r (Rno)
- Sbf2 (SET binding factor 2): implicated via orthology, IEA based on Sbf (Dme)
- Itga6: implicated via orthology, IEA based on ina-1 (Cel)
- Chka: implicated via orthology, IEA based on CHKA (Hsa), CKI1 (Sce)
- Mtor: implicated via orthology, IEA based on MTOR (Hsa)
- Etnk1: implicated via orthology, IEA based on CKI1 (Sce), eas (Dme)
- Pi4k2a: implicated via orthology, IEA based on PI4K2A (Hsa)
- Celf2: implicated via orthology, IEA based on celf2 (Dre)
- Clcn3: implicated via orthology, IEA based on CLCN3 (Hsa)
- Xrcc1: marker via orthology, IEA based on Xrcc1 (Rno)
- Fosl1: marker via orthology, IEA based on Fosl1 (Rno)
- Cacna1b: implicated via orthology, IEA based on CACNA1B (Hsa), cac (Dme)
- Nr1i2: marker via orthology, IEA based on Nr1i2 (Rno)
- Il1b: marker via orthology, IEA based on Il1b (Rno)
- Kcnh1: implicated via orthology, IEA based on eag (Dme)
- Ntrk2: implicated via orthology, IEA based on Ntrk2 (Rno)
- Atp4a: implicated via orthology, IEA based on Atpα (Dme)
- Arx: implicated via orthology, IEA based on arxa (Dre)
- Nrgn: marker via orthology, IEA based on Nrgn (Rno)
- Dmd: marker via orthology, IEA based on Dmd (Rno)
- Scn2b: implicated via orthology, IEA based on Scn2b (Rno)
- Casp1: implicated via orthology, IEA based on Casp1 (Rno)
- mt-Cytb: marker via orthology, IEA based on Mt-cyb (Rno)
- Kcna3: implicated via orthology, IEA based on Sh (Dme)
- Scn2a: implicated, TAS (Tg(Eno2-Scn2a1*)Q54Mm) PMID:16464983 | implicated via orthology, IEA based on Scn2a (Rno), para (Dme), scn1lab (Dre)
- Pum1: implicated via orthology, IEA based on PUM1 (Hsa)
- Snap25: implicated via orthology, IEA based on Snap25 (Dme)
- BC031181: implicated via orthology, IEA based on C18orf32 (Hsa)
- Smo: marker via orthology, IEA based on Smo (Rno)
- Spp1: implicated via orthology, IEA based on Spp1 (Rno)
- Rab3a: implicated via orthology, IEA based on rab-3 (Cel)
- Gabrg2: implicated via orthology, IEA based on gabrg2 (Dre)
- Nos3: implicated via orthology, IEA based on Nos (Dme)
- Gja1: marker via orthology, IEA based on Gja1 (Rno)
- Gdnf: implicated via orthology, IEA based on GDNF (Hsa)
- Nfasc: implicated via orthology, IEA based on Nrg (Dme)
- Atp1b4: implicated via orthology, IEA based on nrv2 (Dme)
- Drd2 (dopamine receptor D2): implicated via orthology, IEA based on DRD2 (Hsa)
- Nqo1: marker via orthology, IEA based on Nqo1 (Rno)
- Ywhab: implicated via orthology, IEA based on Ywhab (Rno)
- Mecp2: marker via orthology, IEA based on Mecp2 (Rno)
- Slco5a1 (solute carrier organic anion transporter family, member 5A1): implicated via orthology, IEA based on Oatp30B (Dme)
- mt-Nd6: implicated via orthology, IEA based on MT-ND6 (Hsa)
- Top1mt (DNA topoisomerase 1, mitochondrial): implicated via orthology, IEA based on Top1 (Dme)
- Erbb4: marker via orthology, IEA based on Erbb4 (Rno)
- Gjb6: marker via orthology, IEA based on Gjb6 (Rno)
- Kcnk18: implicated via orthology, IEA based on sand (Dme)
- Vdac1: implicated via orthology, IEA based on Vdac1 (Rno)
- Kcna7 (potassium voltage-gated channel, shaker-related subfamily, member 7): implicated via orthology, IEA based on Sh (Dme)
- Mink1: implicated via orthology, IEA based on mig-15 (Cel)
- Got1: marker via orthology, IEA based on Got1 (Rno)
- Slc12a1: implicated via orthology, IEA based on Ncc69 (Dme)
- Kcnj11: marker via orthology, IEA based on Kcnj11 (Rno)
- Msh2: marker via orthology, IEA based on Msh2 (Rno)
- Kalrn (kalirin, RhoGEF kinase): implicated via orthology, IEA based on unc-73 (Cel)
- Atp6v0c: implicated via orthology, IEA based on VMA3 (Sce)
- Cntnap2 (contactin associated protein-like 2): implicated via orthology, IEA based on Cntnap2 (Rno)
- Alg14: implicated via orthology, IEA based on ALG14 (Hsa)
- Kcnh5: implicated via orthology, IEA based on eag (Dme)
- Abcb1b: implicated via orthology, IEA based on ABCB1 (Hsa), Abcb1b (Rno)
- Lnpk: implicated via orthology, IEA based on LNPK (Hsa)
- Cacna1a: implicated via orthology, IEA based on cac (Dme)
- Casp8: implicated via orthology, IEA based on Casp8 (Rno)
- Pld2: marker via orthology, IEA based on Pld2 (Rno)
- Mbd2 (methyl-CpG binding domain protein 2): marker via orthology, IEA based on Mbd2 (Rno)
- Grik5: implicated via orthology, IEA based on Grik5 (Rno)
- Emc10: implicated via orthology, IEA based on EMC10 (Hsa)
- Gapdhrt2: marker via orthology, IEA based on Gapdh (Rno)
- Uqcrfs1: marker via orthology, IEA based on Uqcrfs1 (Rno)
- Nbea: implicated via orthology, IEA based on NBEA (Hsa)
- Atp6v1b2: implicated, TAS (Atp6v1b2<em1Pcamp>) PMID:37628590 | implicated via orthology, IEA based on Vha55 (Dme)
- Unc13a (unc-13 homolog A): implicated via orthology, IEA based on unc-13 (Dme)
- Chl1: implicated via orthology, IEA based on Nrg (Dme)
- Ank3: implicated via orthology, IEA based on Ank2 (Dme)
- Slc24a3: implicated via orthology, IEA based on zyd (Dme)
- Slc38a1: marker via orthology, IEA based on Slc38a1 (Rno)
- Tph2: marker via orthology, IEA based on Tph2 (Rno)
- Bdkrb2: implicated via orthology, IEA based on Bdkrb2 (Rno)
- Ywhaz: marker via orthology, IEA based on Ywhaz (Rno)
- Dusp6: marker via orthology, IEA based on Dusp6 (Rno)
- Ccnb1: marker via orthology, IEA based on Ccnb1 (Rno)
- Camk2d: implicated via orthology, IEA based on Camk2d (Rno)
- Marcks: marker via orthology, IEA based on Marcks (Rno)
- Plp1: implicated via orthology, IEA based on Plp1 (Rno)
- Phf21a (PHD finger protein 21A): implicated via orthology, IEA based on PHF21A (Hsa)
- Il1rn (interleukin 1 receptor antagonist): implicated via orthology, IEA based on IL1RN (Hsa)
- Sptan1: implicated via orthology, IEA based on SPTAN1 (Hsa)
- Kcna6: implicated via orthology, IEA based on Sh (Dme)
- Gap43: marker via orthology, IEA based on Gap43 (Rno)
- Strada: implicated via orthology, IEA based on strada (Dre)
- Hcn1: marker via orthology, IEA based on Hcn1 (Rno)
- Stxbp1: implicated via orthology, IEA based on stxbp1b (Dre)
- Glud1: marker via orthology, IEA based on Glud1 (Rno)
- Atp1b1: implicated via orthology, IEA based on nrv2 (Dme)
- Brat1: implicated via orthology, IEA based on BRAT1 (Hsa)
- Syt10: marker via orthology, IEA based on Syt10 (Rno)
- Ext2: implicated via orthology, IEA based on EXT2 (Hsa)
- Glul: implicated via orthology, IEA based on Glul (Rno)
- Cacna1e: implicated via orthology, IEA based on cac (Dme)
- Ccr5: implicated via orthology, IEA based on Ccr5 (Rno)
- Depdc5: implicated via orthology, IEA based on depdc5 (Dre)
- Arc: marker via orthology, IEA based on Arc (Rno)
- Scn4a: implicated via orthology, IEA based on para (Dme)
- Kcna5: implicated via orthology, IEA based on Sh (Dme)
- Dusp1: marker via orthology, IEA based on Dusp1 (Rno)
- Hrh3: implicated via orthology, IEA based on Hrh3 (Rno)
- Ifng: marker via orthology, IEA based on Ifng (Rno)
- Flna: marker via orthology, IEA based on FLNA (Hsa)
- Slc1a4 (solute carrier family 1 (glutamate/neutral amino acid transporter), member 4): implicated via orthology, IEA based on Eaat1 (Dme)
- Gad2: implicated, TAS (Gad2<tm1Bae>) PMID:9391152 | implicated via orthology, IEA based on unc-25 (Cel) | marker via orthology, IEA based on Gad2 (Rno)
- Shq1: implicated via orthology, IEA based on SHQ1 (Hsa)
- Bex3: marker via orthology, IEA based on Bex3 (Rno)
- Cacna1d: marker via orthology, IEA based on Cacna1d (Rno)
- Scn9a: implicated via orthology, IEA based on para (Dme), scn1lab (Dre)
- Kcna10: implicated via orthology, IEA based on Sh (Dme)
- Mthfsl (5, 10-methenyltetrahydrofolate synthetase-like): implicated via orthology, IEA based on MTHFS (Hsa)
- Ccdc88a: implicated via orthology, IEA based on CCDC88A (Hsa)
- Atp4b: implicated via orthology, IEA based on nrv2 (Dme)
- Trio: implicated via orthology, IEA based on unc-73 (Cel)
- Ccl5: marker via orthology, IEA based on Ccl5 (Rno)
- Eef1a2: implicated via orthology, IEA based on TEF2 (Sce), eef1a2 (Dre)
- Kcnh7: implicated via orthology, IEA based on sei (Dme)
- Slc13a5: implicated via orthology, IEA based on Indy (Dme)
- Bche: implicated via orthology, IEA based on BCHE (Hsa)
- Gabrd (gamma-aminobutyric acid (GABA) A receptor, subunit delta): implicated via orthology, IEA based on unc-49 (Cel)
- Dhx9: implicated via orthology, IEA based on mle (Dme)
- Zc4h2: implicated via orthology, IEA based on zc4h2 (Dre)
- Tsc2: implicated via orthology, IEA based on TSC2 (Hsa)
- Tnik: implicated via orthology, IEA based on mig-15 (Cel)
- Tnfrsf1b: marker via orthology, IEA based on Tnfrsf1b (Rno)
- Bcl2l2: marker via orthology, IEA based on Bcl2l2 (Rno)
- Nr3c1: marker via orthology, IEA based on Nr3c1 (Rno)
- Cit: implicated via orthology, IEA based on Cit (Rno)
- Pld1: marker via orthology, IEA based on Pld1 (Rno)
- Unc13c (unc-13 homolog C): implicated via orthology, IEA based on unc-13 (Dme)
- Fas: marker via orthology, IEA based on Fas (Rno)
- Syn2: implicated, TAS (Syn2<tm1Pggd>) PMID:24009558
- Nars1: implicated via orthology, IEA based on NARS1 (Hsa)
- Fgfr1: marker via orthology, IEA based on Fgfr1 (Rno)
- Gabrr2: implicated via orthology, IEA based on unc-49 (Cel)
- Bsn: implicated, TAS (Bsn<tm1Gund>) PMID:12628169
- Atp12a: implicated via orthology, IEA based on Atpα (Dme)
- Chd2: implicated via orthology, IEA based on chd2 (Dre)
- Gapdh: marker via orthology, IEA based on Gapdh (Rno)
- Ache: implicated via orthology, IEA based on ACHE (Hsa)
- Ptgs2 (prostaglandin-endoperoxide synthase 2): marker via orthology, IEA based on Ptgs2 (Rno)
- Rac2: implicated via orthology, IEA based on ced-10 (Cel)
- Slc13a2: implicated via orthology, IEA based on Indy (Dme)
- Eef1a1: implicated via orthology, IEA based on TEF2 (Sce)
- Gabrr1: implicated via orthology, IEA based on unc-49 (Cel)
- Gabrp: implicated via orthology, IEA based on unc-49 (Cel)
- Wasf1: implicated via orthology, IEA based on WASF1 (Hsa)
- Gabrb3: implicated via orthology, IEA based on gabrb3 (Dre)
- Slc31a1: implicated via orthology, IEA based on SLC31A1 (Hsa)
- Scamp5: implicated, TAS (Scamp5<tm1Smoc>) PMID:32020363
- Nos1: implicated via orthology, IEA based on Nos (Dme)
- Trappc4: implicated via orthology, IEA based on TRAPPC4 (Hsa)
- Polg: implicated via orthology, IEA based on POLG (Hsa)
- Endog: marker via orthology, IEA based on Endog (Rno)
- Nsf: implicated via orthology, IEA based on comt (Dme)
- Abcb1a: implicated via orthology, IEA based on ABCB1 (Hsa)
- Hdac2: marker via orthology, IEA based on Hdac2 (Rno)
- Kcnh6 (potassium voltage-gated channel, subfamily H (eag-related), member 6): implicated via orthology, IEA based on sei (Dme)
- Ppfibp1: implicated via orthology, IEA based on PPFIBP1 (Hsa)
- Diaph1: implicated via orthology, IEA based on DIAPH1 (Hsa)
- Map4k4 (mitogen-activated protein kinase kinase kinase kinase 4): implicated via orthology, IEA based on mig-15 (Cel)
- Ago1: implicated via orthology, IEA based on AGO1 (Hsa)
- Atp1a1: implicated via orthology, IEA based on Atpα (Dme)
- Cdk5r2: implicated via orthology, IEA based on cdka-1 (Cel)
- Rasgrf1: marker via orthology, IEA based on Rasgrf1 (Rno)
- Capn1: marker via orthology, IEA based on Capn1 (Rno)
- L1cam: implicated via orthology, IEA based on Nrg (Dme)
- Ube3a: implicated via orthology, IEA based on UBE3A (Hsa), Ube3a (Dme)
- Got2: marker via orthology, IEA based on Got2 (Rno)
- Kcna4 (potassium voltage-gated channel, shaker-related subfamily, member 4): implicated via orthology, IEA based on Sh (Dme)
- Nsrp1: implicated via orthology, IEA based on NSRP1 (Hsa)
- Dync1h1: implicated via orthology, IEA based on dhc-1 (Cel)
- Grin2c: implicated via orthology, IEA based on Nmdar2 (Dme)
- Rab3d: implicated via orthology, IEA based on rab-3 (Cel)
- Slc6a1: marker via orthology, IEA based on Slc6a1 (Rno)
- Nrcam: implicated via orthology, IEA based on Nrg (Dme)
- Bmp4: marker via orthology, IEA based on BMP4 (Hsa), Bmp4 (Rno)
- Pigu: implicated via orthology, IEA based on PIGU (Hsa)
- Slc12a6: implicated via orthology, IEA based on kcc (Dme)
- Cpsf3: implicated via orthology, IEA based on CPSF3 (Hsa)
- Kcnt2 (potassium channel, subfamily T, member 2): implicated via orthology, IEA based on SLO2 (Dme)
- Tacr3 (tachykinin receptor 3): marker via orthology, IEA based on Tacr3 (Rno)
- Fcgr4: implicated via orthology, IEA based on FCGR3A (Hsa)
- Nfe2l2: implicated via orthology, IEA based on Nfe2l2 (Rno)
- Egr1: marker via orthology, IEA based on Egr1 (Rno)
- Mt3: marker via orthology, IEA based on Mt3 (Rno)
- Syt1: marker via orthology, IEA based on Syt1 (Rno)
- Mbd3: marker via orthology, IEA based on Mbd3 (Rno)
- Penk (preproenkephalin): marker via orthology, IEA based on Penk (Rno)
- Itga3: implicated via orthology, IEA based on ina-1 (Cel)
- Kcna1: implicated, TAS (Kcna1<tm1Tem>) PMID:20392939 | implicated via orthology, IEA based on Sh (Dme)
- Tnf: marker via orthology, IEA based on Tnf (Rno) | implicated via orthology, IEA based on TNF (Hsa)
- Scn3a: implicated via orthology, IEA based on para (Dme), scn1lab (Dre)
- Slc6a11: marker via orthology, IEA based on Slc6a11 (Rno)
- Med11: implicated via orthology, IEA based on MED11 (Hsa)
- Chrna3: implicated via orthology, IEA based on Chrna3 (Rno)
- Etnk2: implicated via orthology, IEA based on CKI1 (Sce), eas (Dme)
- Ank2: implicated via orthology, IEA based on Ank2 (Dme)
- Hectd4: implicated via orthology, IEA based on HECTD4 (Hsa)
- Syt4: marker via orthology, IEA based on Syt4 (Rno)
- Itga7: implicated via orthology, IEA based on ina-1 (Cel)
- Nos2: implicated via orthology, IEA based on Nos (Dme)
- Cacna2d2: implicated, TAS (Cacna2d2<du-2J>) PMID:23732642
- Aldh5a1: implicated, TAS (Aldh5a1<tm1Kmg>) PMID:15262267
- Wnt2: marker via orthology, IEA based on Wnt2 (Rno)
- S100b (S100 protein, beta polypeptide, neural): marker via orthology, IEA based on S100b (Rno)
- Gstp2: marker via orthology, IEA based on Gstp1 (Rno)
- Tbc1d24: implicated via orthology, IEA based on TBC1D24 (Hsa)
- Atp1b3: implicated via orthology, IEA based on nrv2 (Dme)
- Lrp1b: implicated via orthology, IEA based on LRP1 (Dme)
- Ddit3 (DNA-damage inducible transcript 3): marker via orthology, IEA based on Ddit3 (Rno)
- Ptprz1: marker via orthology, IEA based on Ptprz1 (Rno)
- Becn1: marker via orthology, IEA based on Becn1 (Rno)
- Gapdhrt: marker via orthology, IEA based on Gapdh (Rno)
- Npy1r: marker via orthology, IEA based on Npy1r (Rno)
- Grm7: implicated via orthology, IEA based on GRM7 (Hsa)
- Slc12a2: implicated via orthology, IEA based on Ncc69 (Dme), Slc12a2 (Rno)
- Reg3b (regenerating islet-derived 3 beta): marker via orthology, IEA based on Reg3b (Rno)
- Scn5a: implicated via orthology, IEA based on para (Dme)
- Apex1: marker via orthology, IEA based on Apex1 (Rno)
- Kcnt1: implicated via orthology, IEA based on SLO2 (Dme)
- Fcgr2b: implicated via orthology, IEA based on FCGR2A (Hsa)
- Avp: implicated via orthology, IEA based on Avp (Rno)
- Alad: marker via orthology, IEA based on Alad (Rno)
- Wwox: implicated via orthology, IEA based on Wwox (Rno)
- Actb: marker via orthology, IEA based on Actb (Rno)
- Fcgr3: implicated via orthology, IEA based on FCGR2A (Hsa)
- Nrros: implicated via orthology, IEA based on NRROS (Hsa)
- Cdk5r1 (cyclin dependent kinase 5, regulatory subunit 1): implicated via orthology, IEA based on cdka-1 (Cel)
- Slc1a6: implicated via orthology, IEA based on Eaat1 (Dme)
- Ncdn: implicated via orthology, IEA based on NCDN (Hsa)
- Mbd1: marker via orthology, IEA based on Mbd1 (Rno)
- Bad: marker via orthology, IEA based on Bad (Rno)
- Neurl1a: marker via orthology, IEA based on Neurl1 (Rno)
- Atp1b2 (ATPase, Na+/K+ transporting, beta 2 polypeptide): implicated via orthology, IEA based on nrv2 (Dme)
- Sirt1: marker via orthology, IEA based on SIRT1 (Hsa), Sirt1 (Rno)
- Azgp1: marker via orthology, IEA based on Azgp1 (Rno)
- Arnt2 (aryl hydrocarbon receptor nuclear translocator 2): implicated via orthology, IEA based on ARNT2 (Hsa)
- Prickle1: marker via orthology, IEA based on Prickle1 (Rno) | implicated via orthology, IEA based on pk (Dme)
- Sbf1: implicated via orthology, IEA based on Sbf (Dme)
- Slc1a3: implicated via orthology, IEA based on Eaat1 (Dme)
- Rgs10: marker via orthology, IEA based on Rgs10 (Rno)
- Epo: implicated via orthology, IEA based on Epo (Rno)
- Bdnf: implicated, TAS (Tg(Camk2a-Bdnf)A9Stl) PMID:24768643 | implicated via orthology, IEA based on Bdnf (Rno)
- Fos: marker via orthology, IEA based on Fos (Rno)
- Slc25a5: implicated via orthology, IEA based on sesB (Dme)
- Piga: implicated via orthology, IEA based on PIGA (Hsa)
- Aldh7a1: implicated via orthology, IEA based on aldh7a1 (Dre)
- Abcc8: marker via orthology, IEA based on Abcc8 (Rno)
- Grik2: implicated via orthology, IEA based on GRIK2 (Hsa)
- Slc12a3: implicated via orthology, IEA based on Ncc69 (Dme)
- Atp1a2: implicated via orthology, IEA based on Atpα (Dme)
- Il6ra: marker via orthology, IEA based on Il6r (Rno)
- Slc1a1: implicated via orthology, IEA based on Eaat1 (Dme)
- Rgs4: implicated via orthology, IEA based on Rgs4 (Rno)
- Dhps (deoxyhypusine synthase): implicated via orthology, IEA based on DHPS (Hsa)
- Pnpo: implicated via orthology, IEA based on pnpo (Dre)
- Kcnb1: implicated via orthology, IEA based on KCNB1 (Hsa)
- Hes1 (hes family bHLH transcription factor 1): implicated via orthology, IEA based on Hes1 (Rno)
- Tbx1: implicated via orthology, IEA based on TBX1 (Hsa)
- Cox7a1: implicated via orthology, IEA based on COX7A (Dme)
- Dll1: implicated via orthology, IEA based on DLL1 (Hsa)
- Bag3: marker via orthology, IEA based on Bag3 (Rno)
- Dcx: implicated via orthology, IEA based on Dcx (Rno)
- Slc12a5: implicated, TAS (Slc12a5<tm1Dlp>) PMID:12000122 | implicated via orthology, IEA based on kcc (Dme)
- Slc25a4 (solute carrier family 25 (mitochondrial carrier, adenine nucleotide translocator), member 4): implicated via orthology, IEA based on sesB (Dme)
- Slc38a2: marker via orthology, IEA based on Slc38a2 (Rno)
- Dkk1: implicated via orthology, IEA based on Dkk1 (Rno)
- Gria1: implicated via orthology, IEA based on GRIA1 (Hsa) | marker via orthology, IEA based on Gria1 (Rno)
- Snip1: implicated via orthology, IEA based on SNIP1 (Hsa)
- Pawr: marker via orthology, IEA based on Pawr (Rno)
- Tmtc3 (transmembrane and tetratricopeptide repeat containing 3): implicated via orthology, IEA based on Tmtc3 (Dme)
- Nrg1: marker via orthology, IEA based on Nrg1 (Rno)
- Grin1: implicated via orthology, IEA based on grin1b (Dre)
- Arfgef1: implicated via orthology, IEA based on ARFGEF1 (Hsa)
- Qars1: implicated via orthology, IEA based on QARS1 (Hsa)
- Vtn: marker via orthology, IEA based on Vtn (Rno)
- Pde4a: marker via orthology, IEA based on Pde4a (Rno)
- Bdkrb1: implicated via orthology, IEA based on Bdkrb1 (Rno)
- Grin2d: implicated via orthology, IEA based on Nmdar2 (Dme)
- Sv2a: implicated via orthology, IEA based on Sv2a (Rno), sv2a (Dre)
- Ngfr: marker via orthology, IEA based on Ngfr (Rno)
- Ppia: implicated via orthology, IEA based on Ppia (Rno)
- Nus1: implicated via orthology, IEA based on Tango14 (Dme)
- Vdac2: implicated via orthology, IEA based on Vdac2 (Rno)
- Slc12a7: implicated via orthology, IEA based on kcc (Dme)
- Mthfs: implicated via orthology, IEA based on MTHFS (Hsa)
- Mmp9: marker via orthology, IEA based on MMP9 (Hsa)
- Top1: implicated via orthology, IEA based on Top1 (Dme)
- Eml1: implicated via orthology, IEA based on Eml1 (Rno)
- Hcn2: marker via orthology, IEA based on Hcn2 (Rno)
- Slc24a4: implicated via orthology, IEA based on zyd (Dme)
- Scn8a (sodium channel, voltage-gated, type VIII, alpha): implicated, TAS (Scn8a<8J>) PMID:19254928; TAS (Scn8a<8J>) PMID:24657915 | implicated via orthology, IEA based on para (Dme)
- Wfs1: marker via orthology, IEA based on Wfs1 (Rno)
- Exoc7: implicated via orthology, IEA based on EXOC7 (Hsa)
- Map1b: marker via orthology, IEA based on Map1b (Rno)
- Nudc: implicated via orthology, IEA based on nud-1 (Cel)
- Mrps12: implicated via orthology, IEA based on tko (Dme)
- Tnfrsf1a: marker via orthology, IEA based on Tnfrsf1a (Rno)
- Mib1: implicated via orthology, IEA based on mib1 (Dre)
- Bid: marker via orthology, IEA based on Bid (Rno)
- Stx1b: implicated via orthology, IEA based on stx1b (Dre)
- Lrp1: implicated via orthology, IEA based on LRP1 (Dme)
- Atn1: implicated via orthology, IEA based on ATN1 (Hsa)
- Ptn: marker via orthology, IEA based on Ptn (Rno)
- Arhgef25: implicated via orthology, IEA based on unc-73 (Cel)
- Vps50: implicated via orthology, IEA based on VPS50 (Hsa)
- Chkb: implicated via orthology, IEA based on CKI1 (Sce)
- Pdyn: marker via orthology, IEA based on Pdyn (Rno)
- Ank: marker via orthology, IEA based on Ankh (Rno)
- Srebf2: marker via orthology, IEA based on Srebf2 (Rno)
- Rab3c: implicated via orthology, IEA based on rab-3 (Cel)
- Scn11a (sodium channel, voltage-gated, type XI, alpha): implicated via orthology, IEA based on para (Dme)
- Nacc1: implicated via orthology, IEA based on NACC1 (Hsa)
- App (amyloid beta precursor protein): implicated via orthology, IEA based on APP (Hsa)
- Kif4: implicated via orthology, IEA based on Klp3A (Dme)
- Pgf: marker via orthology, IEA based on PGF (Hsa)
- Prickle2: implicated via orthology, IEA based on pk (Dme)
- Atp1a3: implicated via orthology, IEA based on ATP1A3 (Hsa), Atpα (Dme)
- Il6: marker via orthology, IEA based on Il6 (Rno)
- Eno2: marker via orthology, IEA based on Eno2 (Rno)
- Casp12: marker via orthology, IEA based on Casp12 (Rno)
- Aif1: marker via orthology, IEA based on Aif1 (Rno)
- Brd1: marker via orthology, IEA based on Brd1 (Rno)
- Abat: implicated via orthology, IEA based on Abat (Rno)
- Nf2: marker via orthology, IEA based on Nf2 (Rno)
- Adamts1: marker via orthology, IEA based on Adamts1 (Rno)
- Mif: implicated via orthology, IEA based on Mif (Rno)
- Scn1a: implicated via orthology, IEA based on Scn1a (Rno), para (Dme), scn1lab (Dre); IEA based on Scn1a (Rno)
- Mapt: implicated via orthology, IEA based on Mapt (Rno)
- Lgi1: implicated via orthology, IEA based on Lgi1 (Rno)
- Cstb: marker via orthology, IEA based on Cstb (Rno)
- Pcsk1: marker via orthology, IEA based on Pcsk1 (Rno)
- Grm8: implicated via orthology, IEA based on Grm8 (Rno)
- Pigh: implicated via orthology, IEA based on PIGH (Hsa)
